microRNA set: NSD2
Species: Homo sapiens
Database: miEAA, miRTarBase mature

microRNAs (46):
hsa-miR-106b-5p, hsa-miR-1206, hsa-miR-122b-5p, hsa-miR-142-3p, hsa-miR-17-5p, hsa-miR-181a-5p, hsa-miR-181b-5p, hsa-miR-181c-5p, hsa-miR-181d-5p, hsa-miR-192-5p, hsa-miR-193b-3p, hsa-miR-20a-5p, hsa-miR-20b-5p, hsa-miR-21-5p, hsa-miR-215-5p, hsa-miR-324-5p, hsa-miR-339-5p, hsa-miR-3622a-5p, hsa-miR-3657, hsa-miR-3674, hsa-miR-3973, hsa-miR-423-3p, hsa-miR-4255, hsa-miR-4256, hsa-miR-4262,
hsa-miR-4423-3p, hsa-miR-4467, hsa-miR-4669, hsa-miR-4732-5p, hsa-miR-4762-3p, hsa-miR-4775, hsa-miR-503-3p, hsa-miR-519d-3p, hsa-miR-520g-3p, hsa-miR-520h, hsa-miR-548at-5p, hsa-miR-5582-5p, hsa-miR-5589-5p, hsa-miR-5681b, hsa-miR-615-3p, hsa-miR-6770-3p, hsa-miR-6826-5p, hsa-miR-6832-5p, hsa-miR-92a-3p, hsa-miR-93-5p, hsa-miR-95-3p
